microRNA: hsa-miR-192-5p
Species: Homo sapiens
Database: ENCORI (starBase), predicted sites supported by Argonaute CLIP-seq

Targets (945):
AARS2, AASDHPPT, ABCC3, ABI2, ABL1, AC004687.2, AC011462.1, AC068946.2, AC093884.1, AC104109.3, AC244197.3, ACADS, ACBD5, ACP1, ACTMAP, ACTR2, ACVR2B, ADAM10, ADAR, ADARB1, ADCY6, ADCY7, ADD2, ADGRG6, ADIPOR2,
AEN, AFDN, AGFG2, AGL, AGRN, AHNAK, AIF1L, AJUBA, AK2, AL121758.1, AL358472.7, AL441992.2, AL591806.2, ALDH1A2, ALG10B, ALPP, AMMECR1, ANKRD10, ANKRD27, ANKRD52, AP1S3, AP3D1, AP5B1, APC, APLN,
APPBP2, APPL1, AQP3, ARHGAP32, ARHGAP5, ARHGEF39, ARHGEF40, ARL1, ARL13B, ARL4C, ARL5A, ARPP19, ASB1, ASB13, ASB6, ASH1L, ASPH, ATF1, ATG9A, ATP11B, ATP13A3, ATP1A2, ATP2B4, ATP6V1G1, ATP9A,
AXL, B3GALNT1, B3GALNT2, BCAT1, BCKDHA, BCL2, BCL2L11, BCL9L, BHMT2, BICRAL, BLCAP, BLOC1S5-TXNDC5, BMPR2, BNIP3L, BPNT2, BRD3, BRIP1, BRWD1, BSDC1, BSG, BZW1, C1D, C22orf39, C2orf68, C3orf52,
CADM1, CALCOCO2, CALD1, CANT1, CAPN2, CAPZA1, CAPZB, CASK, CAV1, CAVIN1, CBFB, CBLN4, CBX3, CCDC12, CCDC124, CCDC186, CCDC25, CCDC47, CCND2, CCNL2, CCNT2, CCNY, CCP110, CD109, CD200R1,
CD59, CDC37, CDC42EP1, CDC50A, CDC7, CDCA4, CDCP1, CDH13, CDK13, CDK6, CDON, CDS2, CELSR3, CEP15, CEP290, CERK, CERS6, CGNL1, CHD2, CHD7, CHIC1, CHST3, CHURC1, CIAO1, CLCN6,
CLIC4, CLN6, CLPTM1, CLSTN1, CLVS1, CMBL, CMTM6, CMTR1, CNEP1R1, CNNM1, CNNM3, CNOT2, CNTN2, CNTNAP1, COA7, COL4A2, COL4A6, COL5A1, COMMD2, CORO2A, CPD, CPEB3, CPSF2, CREBRF, CRK,
CRLF3, CRTAP, CRTC2, CSTF1, CTH, CTNNBIP1, CTSB, CTTN, CUX1, CWC25, CYBRD1, CYCS, CYP20A1, DAG1, DAP, DBT, DCAF8, DCP1A, DCPH1, DCTN4, DDOST, DDX3X, DDX3Y, DDX49, DDX50,
DDX54, DDX6, DEK, DENND1A, DENND6A, DFFA, DHTKD1, DIAPH1, DICER1, DKC1, DLAT, DMXL1, DNAJC16, DOCK10, DPP9, DPYSL2, DUSP6, DVL3, DYNLT1, DYRK1A, DZIP3, E2F3, E2F5, EFNB2, EGFR,
EGR1, EIF1, EIF5, ELMO1, ELOVL1, ELOVL5, EMP1, ENC1, ENPP4, ENTR1, EPAS1, EPDR1, ERLIN2, ERRFI1, ESR1, EXOC7, EXTL3, F11R, FADS1, FAM131B, FAM3C, FARSA, FASN, FBRS, FBXO10,
FBXO11, FBXW11, FGD4, FGF2, FGFR1, FIBCD1, FKBP15, FKRP, FLT4, FMNL2, FNBP1, FNDC3B, FOXG1, FRAT2, FRS2, FSTL1, FURIN, FZD4, FZD5, GABBR2, GABPB1, GABPB2, GAD1, GALNT6, GAPVD1,
GAS7, GATAD2A, GDAP2, GFAP, GFOD1, GGA3, GID4, GID8, GIGYF1, GINS1, GJC1, GK5, GNB4, GOPC, GPC1, GPD2, GPR137B, GPRC5A, GRHL1, GRHL2, GRIA1, GRK3, GRK4, GSK3B, GULP1,
GYS1, H2AZ1, H3-3B, HACD3, HADHB, HAUS3, HBS1L, HDLBP, HECA, HIC2, HIGD1A, HIP1, HLF, HNRNPA3, HOMER1, HOXA10, HP1BP3, HSPA8, HTR2A, HYCC1, HYCC2, IDS, IER5, IFNLR1, IFT56,
IGF1R, IGF2R, IKZF2, IL1A, IL6ST, ILF3, INAVA, ING5, INHBA, INO80D, INPP4A, INPPL1, INSIG1, IPO7, IPO9, IRAK1, IRF1, IRS2, IST1, ISY1-RAB43, ITGAV, ITGB5, ITM2C, JAGN1, KAZN,
KBTBD2, KCNK1, KCNMB4, KCTD12, KCTD20, KCTD5, KHDC4, KIAA0930, KIAA1191, KIDINS220, KIF1B, KIF23, KIF3A, KIF3C, KIF5A, KIF5B, KLB, KLHL15, KLHL20, KLHL24, KLHL42, KLHL6, KMT2A, KPNA3, KPNA4,
KPNA6, KRTAP20-2, LAMP1, LAMTOR5, LAPTM4B, LARP1, LARP4, LARS1, LBH, LCLAT1, LDLR, LIMS1, LIN9, LIPA, LMNB2, LPAR1, LPGAT1, LPL, LRATD2, LRRC59, LRRFIP1, LSP1, LTAP1, LY6E, LZTR1,
LZTS3, MACF1, MACIR, MAFG, MAGI3, MAML3, MAN2A2, MANEAL, MAP1LC3B, MAP3K2, MAP3K20, MAP3K7, MAP3K9, MAPK1, MARCKSL1, MAU2, MBNL1, MBTD1, MCFD2, MCL1, MECP2, MED13, MED14, MED28, MED6,
MEF2C, MEGF9, METAP1, METTL16, MEX3A, MFAP3, MID1, MIDEAS, MIDN, MIER1, MIGA1, MIMS2, MIS12, MKI67, MKLN1, MKNK2, MLXIPL, MOCOS, MRFAP1, MRFAP1L1, MRPL19, MRPL42, MRPL49, MRPS26, MRTFB,
MSN, MTCL1, MTDH, MTF1, MTG2, MTMR12, MTMR4, MTSS1, MUL1, MXD1, MYADM, MYLK, MYO1C, MYO1E, MYO5A, MZT1, N4BP2L1, NAA20, NAA50, NAB1, NAT14, NBN, NCAM1, NCBP2, NCEH1,
NCOA3, NCOA7, NDEL1, NEBL, NEDD4L, NEFL, NF1, NFAT5, NFIX, NIPAL1, NIPAL3, NKAPD1, NKRF, NNAT, NOB1, NOG, NOL12, NONO, NOS1AP, NOTCH2, NOTCH3, NPEPPS, NR2C2, NREP, NRSN2,
NSD1, NSD2, NUDT15, NUDT21, NUDT3, NUP188, NUP214, NUP62, NXPH1, ONECUT2, OSBPL8, OTUD4, OXR1, P3H4, PAAF1, PABPC4, PAFAH1B1, PAK4, PALS1, PANK3, PBLD, PCDHA1, PCDHA10, PCDHA11, PCDHA12,
PCDHA13, PCDHA2, PCDHA3, PCDHA4, PCDHA5, PCDHA6, PCDHA7, PCDHA8, PCDHA9, PCDHAC1, PCDHAC2, PCDHGA1, PCDHGA10, PCDHGA11, PCDHGA12, PCDHGA2, PCDHGA3, PCDHGA4, PCDHGA5, PCDHGA6, PCDHGA7, PCDHGA8, PCDHGA9, PCDHGB1, PCDHGB2,
PCDHGB3, PCDHGB4, PCDHGB5, PCDHGB6, PCDHGB7, PCDHGC3, PCDHGC4, PCDHGC5, PCGF5, PDCD7, PDHB, PEX19, PGAM1, PHACTR2, PHF20, PHLDA1, PI15, PIGQ, PIK3C2A, PIM2, PIP4K2B, PIP4P1, PIP5K1A, PIP5K1C, PITPNB,
PKP4, PLAGL2, PLAU, PLBD2, PLEKHA1, PLEKHN1, PLIN3, PLS3, PLXNA1, PLXNB2, PMF1, PNKD, PNMA8A, PNRC2, PODXL, POLR2E, POLR2H, POLR3F, POU2F1, PPFIBP1, PPM1F, PPP1CA, PPP1CB, PPP1R16B, PPP1R3D,
PPP2CA, PPP2CB, PREPL, PREX1, PREX2, PRKAA2, PRKAB2, PRKACB, PRKAR1A, PRKCA, PRKCE, PRKD3, PRKX, PRNP, PRP4K, PSAT1, PSD4, PSMD5, PSMD6, PTGR3, PTPN1, PTPN11, PTPRE, PTS, PTTG1IP,
PURB, PWWP2A, QKI, QTRT2, RAB11FIP1, RAB1A, RAB2A, RAB3B, RAB3GAP2, RAB43, RAB6A, RAB8A, RAB8B, RABGAP1, RABGAP1L, RACGAP1, RAD1, RAD21, RALB, RAN, RAPGEF1, RAPGEF5, RARG, RASSF2, RBBP9,
RBFOX1, RBM17, RBSN, RC3H1, RCCD1, RCOR1, RDH11, REEP4, REEP5, REPIN1, RETREG2, REXO2, RFFL, RFTN1, RFWD3, RFX6, RGL1, RGMB, RGS3, RHBDD1, RHOBTB1, RHOBTB3, RHOQ, RIC8B, RICTOR,
RNASEH2C, RNF114, RNF125, RNF13, RNF141, RNF215, RNF4, RNF6, ROBO4, RPL39, RPL4, RPRD1B, RRM2B, RSBN1, RSL24D1, RTL10, RUNDC1, S100A16, SAMD4B, SAP18, SAR1A, SARAF, SARM1, SC5D, SCAMP5,
SCD, SCG3, SCN3B, SCRN1, SCRT2, SDC4, SDE2, SEC23B, SEC62, SECISBP2L, SEMA3D, SENP5, SEPSECS, SEPTIN10, SERAC1, SERINC1, SERPINE1, SERTAD2, SETX, SF3A1, SF3A3, SFPQ, SGPP1, SGTB, SH3BP2,
SH3BP4, SH3PXD2A, SHANK3, SIRPA, SIX4, SLC11A2, SLC16A2, SLC18B1, SLC19A2, SLC1A5, SLC22A23, SLC25A30, SLC25A38, SLC29A4, SLC30A7, SLC33A1, SLC38A1, SLC39A1, SLC39A10, SLC39A14, SLC39A6, SLC39A9, SLC5A3, SLC60A2, SLC6A17,
SLC71A2, SLC7A11, SLC7A6, SLF2, SLITRK5, SMAD2, SMARCAD1, SMARCD1, SMC1A, SMG1, SMUG1, SMURF1, SOAT1, SOD2, SOWAHC, SPARC, SPCS3, SPIN1, SPINK1, SPOUT1, SPRTN, SPTBN2, SREBF1, SREK1, SRF,
SRP72, SRP9, SRSF3, SRXN1, SSH2, SSR3, ST3GAL2, ST8SIA3, STARD7, STAT3, STAT5B, STAU2, STK25, STK32B, STK38L, STK4, STOX2, STRBP, STRIP2, STX7, SUMO1, SUPT4H1, SUSD5, SV2B, SYNJ2,
SYNM, SYNPO, SYT9, TAB2, TAF5L, TAOK1, TARS1, TBC1D14, TBC1D16, TBC1D25, TBK1, TBX3, TCAIM, TDG, TECPR1, TENT5A, TET3, TFRC, TGFBR1, TIAM1, TIMP3, TLN1, TMBIM1, TMED10, TMED3,
TMED5, TMEM127, TMEM129, TMEM165, TMEM167A, TMEM203, TMEM223, TMEM248, TMEM67, TMEM80, TMPPE, TMTC3, TNFAIP1, TNPO1, TNPO2, TNRC6B, TNS4, TOMM70, TOP1, TOR3A, TPD52L2, TPM4, TPRA1, TRAK2, TRIB3,
TRIM14, TRIM23, TRIM44, TRIM8, TRIP10, TRIP13, TRMT10B, TRMT1L, TSLIG3A, TSPYL1, TSTD2, TTI1, TUBA1A, TUBB4A, TUBGCP5, TUFM, TULP4, TXNDC5, TXNDC9, TYMS, TYW3, UBA52, UBA6, UBAP1, UBE2QL1,
UBL3, UBTF, UBXN2B, UCK1, UHRF1, ULK1, UNC119B, UNC13A, UNG, UNKL, USP1, USP47, USP6NL, UTP25, VAT1, VCAN, VDR, VMA21, VOPP1, VPS13C, VPS26B, VPS37B, VPS41, WBP1L, WDCP,
WDR17, WNK1, WNT10B, WSB1, WWC2, XIAP, XIRP1, XPO1, XXYLT1, YY1, Z83844.1, ZBTB24, ZBTB33, ZBTB34, ZBTB38, ZBTB39, ZBTB41, ZC3HAV1, ZCCHC3, ZDHHC16, ZEB2, ZFAND3, ZFHX3, ZFP36L1, ZNF124,
ZNF136, ZNF207, ZNF217, ZNF24, ZNF346, ZNF417, ZNF460, ZNF468, ZNF536, ZNF609, ZNF652, ZNF655, ZNF689, ZNF707, ZNF714, ZNF768, ZNF789, ZRANB2, ZSWIM3, ZXDC
